Set: ltb4
Species: Homo sapiens
Database: Harmonizome dataset GeneRIF Biological Term Annotations
Set type: biological term
Association: gene-biological term associations from literature-supported statements describing functions of genes
Measurement: association by literature curation

Genes (20):
ALOX5, ALOX5AP, BSG, CAMP, CCL27, CXCL8, CYBB, CYP4F3, LTA4H, LTB4R, LTB4R2, MAP3K7, MAPK14, PLA2G1B, PPARA, PTGS2, TGFB1, TLR2, TLR4, TNF
